GO term: G/T mismatch-specific thymine-DNA glycosylase activity
Species: Drosophila melanogaster
Database: Gene Ontology annotations
Description: Hydrolyzes mismatched double-stranded DNA and polynucleotides, releasing free thymine and leaving an apyrimidinic (AP) site.
Identifier: GO:0141016
Parent terms: is a pyrimidine-specific mismatch base pair DNA N-glycosylase activity
Aspect: molecular function
Evidence codes: IEA electronic annotation

Genes annotated directly (1):
- Tdg (Thymine DNA glycosylase): enables, IEA
